# MP_ABNORMAL_HYOID_BONE_LESSER_HORN_MORPHOLOGY

Organism: Mus musculus
Source: MSigDB 2026.2.Mm, Mammalian Phenotype Ontology

any structural anomaly of shorter and more medial of the paired processes on either side of the hyoid bone

Members (9):
- Fgfr1 (fibroblast growth factor receptor 1)
- Pax9 (paired box 9)
- Bmp5 (bone morphogenetic protein 5)
- Eya1 (EYA transcriptional coactivator and phosphatase 1)
- Satb2 (special AT-rich sequence binding protein 2)
- Pbx1 (pre B cell leukemia homeobox 1)
- Hoxa2 (homeobox A2)
- Hoxa3 (homeobox A3)
- Dlx5 (distal-less homeobox 5)

Exact source: MP:0009914
